# cytoplasmic ribonucleoprotein granule

Organism: Saccharomyces cerevisiae S288C
Source: Gene Ontology annotations
Aspect: cellular component
Evidence codes: IDA direct assay; IEA electronic annotation

A ribonucleoprotein granule located in the cytoplasm.

Genes annotated directly (3):
- YPL150W (non-specific serine/threonine protein kinase): located in, IDA PMID:25342717
- CLU1 (translation initiation factor 3 subunit CLU1): is active in, IDA PMID:40623095
- EDC3 (Edc3p): located in, IEA

Further genes annotated to more specific terms (137):
- SCD6 (Scd6p)
- PBP4 (Pbp4p)
- SUI2 (translation initiation factor eIF2 subunit alpha)
- MES1 (methionine--tRNA ligase MES1)
- CAM1 (translation elongation factor EF1B gamma)
- KOG1 (ubiquitin-binding TORC1 subunit KOG1)
- EAP1 (Eap1p)
- LEU1 (3-isopropylmalate dehydratase LEU1)
- DCS2 (5'-(N(7)-methyl 5'-triphosphoguanosine)-(mRNA) diphosphatase)
- CDC28 (cyclin-dependent serine/threonine-protein kinase CDC28)
- LSM3 (U4/U6-U5 snRNP complex subunit LSM3)
- SAM1 (methionine adenosyltransferase SAM1)
- CBK1 (serine/threonine protein kinase CBK1)
- SAM2 (methionine adenosyltransferase SAM2)
- YHB1 (flavohemoglobin)
- SSD1 (mRNA-binding translational repressor SSD1)
- SUP35 (translation termination factor GTPase eRF3)
- SLF1 (Slf1p)
- FUS3 (mitogen-activated serine/threonine-protein kinase FUS3)
- AAG1 (TORC1-signaling effector AAG1)
- SNO4 (glutathione-independent methylglyoxalase family protein)
- GUS1 (glutamate--tRNA ligase GUS1)
- PAB1 (polyadenylate-binding protein)
- SLH1 (RNA helicase)
- ECM32 (RNA helicase)
- HSP32 (glutathione-independent methylglyoxalase family protein)
- MET5 (sulfite reductase (NADPH) subunit beta)
- PBS2 (mitogen-activated protein kinase kinase PBS2)
- PES4 (Pes4p)
- FAA4 (long-chain fatty acid-CoA ligase FAA4)
- SUP45 (translation termination factor eRF1)
- TYS1 (tyrosine--tRNA ligase TYS1)
- RBG1 (GTP-binding protein RBG1)
- JSN1 (Jsn1p)
- TIF4631 (translation initiation factor eIF4G)
- VTS1 (Vts1p)
- LSM5 (RNA-binding protein LSM5)
- SBP1 (Sbp1p)
- HRP1 (Hrp1p)
- PUF2 (Puf2p)
- FAP7 (nucleoside-triphosphatase)
- TIS11 (Tis11p)
- SUS1 (Sus1p)
- GBP2 (single-stranded telomeric DNA-binding/mRNA-binding protein)
- TIF34 (translation initiation factor eIF3 subunit i)
- CAF40 (CCR4-NOT core subunit CAF40)
- PAN2 (poly(A)-specific ribonuclease)
- RPS30A (40S ribosomal protein eS30 RPS30A)
- PSP1 (Psp1p)
- RPB4 (DNA-directed RNA polymerase II subunit RPB4)
- LSM4 (U6 snRNA complex subunit LSM4)
- HRR25 (serine/threonine protein kinase HRR25)
- PUB1 (Pub1p)
- CPA1 (carbamoyl-phosphate synthase (glutamine-hydrolyzing) CPA1)
- TIF11 (translation initiation complex factor eIF1A)
- SES1 (serine--tRNA ligase SES1)
- HSP31 (glutathione-independent methylglyoxalase)
- NIP1 (translation initiation factor eIF3 core subunit c)
- DBP5 (ATP-dependent RNA helicase DBP5)
- NPL3 (mRNA-binding protein NPL3)
- KSP1 (putative serine/threonine protein kinase KSP1)
- LSM6 (U4/U6-U5 snRNP complex subunit LSM6)
- NOT3 (CCR4-NOT core subunit NOT3)
- TIF4632 (translation initiation factor eIF4G)
- NRP1 (Nrp1p)
- CCR4 (CCR4-NOT core exoribonuclease subunit CCR4)
- DHH1 (DExD/H-box ATP-dependent RNA helicase DHH1)
- PAT1 (deadenylation-dependent mRNA-decapping factor PAT1)
- MKT1 (Mkt1p)
- YVH1 (tyrosine protein phosphatase YVH1)
- CDC39 (CCR4-NOT core subunit CDC39)
- SKY1 (serine/threonine protein kinase SKY1)
- PRS1 (ribose phosphate diphosphokinase subunit PRS1)
- HSP26 (chaperone protein HSP26)
- HEK2 (Hek2p)
- MIP6 (Mip6p)
- TIF1 (translation initiation factor eIF4A)
- RIO2 (protein kinase RIO2)
- XRN1 (chromatin-binding exonuclease XRN1)
- GIS2 (mRNA-binding translational activator GIS2)
- TIF35 (translation initiation factor eIF3 core subunit g)
- SRO9 (Sro9p)
- ARC1 (Arc1p)
- NST1 (Nst1p)
- DED1 (DEAD-box ATP-dependent RNA helicase DED1)
- MAP1 (methionine aminopeptidase MAP1)
- NAB6 (Nab6p)
- RIE1 (Rie1p)
- HSP33 (glutathione-independent methylglyoxalase family protein)
- RPB2 (DNA-directed RNA polymerase II core subunit RPB2)
- FUN12 (translation initiation factor eIF5B)
- DCS1 (5'-(N(7)-methyl 5'-triphosphoguanosine)-(mRNA) diphosphatase)
- TEF4 (translation elongation factor EF1B gamma)
- LSM12 (Lsm12p)
- PBP1 (Pbp1p)
- RPB7 (DNA-directed RNA polymerase II subunit RPB7)
- TPK3 (cAMP-dependent protein kinase catalytic subunit TPK3)
- WHI3 (mRNA-binding protein WHI3)
- NOT5 (CCR4-NOT core subunit NOT5)
- RPS0A (40S ribosomal protein uS2 RPS0A)
- RPG1 (translation initiation factor eIF3 core subunit a)
- PBY1 (putative tubulin tyrosine ligase)
- MDY2 (Mdy2p)
- TPK2 (cAMP-dependent protein kinase catalytic subunit TPK2)
- RPO21 (DNA-directed RNA polymerase II core subunit RPO21)
- PKC1 (protein kinase C)
- SSB2 (Hsp70 family ATPase SSB2)
- HCR1 (translation initiation factor eIF3 core subunit j)
- EBS1 (Ebs1p)
- PRT1 (translation initiation factor eIF3 core subunit b)
- KAP123 (karyopherin KAP123)
- SEC53 (phosphomannomutase SEC53)
- TIF3 (Tif3p)
- LSM2 (Sm-like protein LSM2)
- LSM7 (Sm-like protein LSM7)
- DCP2 (decapping enzyme complex catalytic subunit)
- YEF3 (translation elongation factor EF-3)
- MRN1 (Mrn1p)
- IGO1 (phosphatase regulator)
- TMA19 (Tma19p)
- CDC33 (translation initiation factor eIF4E)
- TIF2 (translation initiation factor eIF4A)
- NGR1 (Ngr1p)
- OLA1 (Obg-like ATPase)
- BMH1 (14-3-3 family protein BMH1)
- POP2 (CCR4-NOT core DEDD family RNase subunit POP2)
- RIM4 (Rim4p)
- CYS4 (cystathionine beta-synthase CYS4)
- DCP1 (Dcp1p)
- VMA2 (H(+)-transporting V1 sector ATPase subunit B)
- HRB1 (mRNA-binding protein)
- PPH21 (phosphoprotein phosphatase 2A catalytic subunit PPH21)
- UGP1 (UTP glucose-1-phosphate uridylyltransferase)
- PSP2 (Psp2p)
- LSM1 (Lsm1p)
- BRE5 (Bre5p)
- RQC2 (Rqc2p)

Identifier: GO:0036464
Parent terms: is a ribonucleoprotein granule; part of cytoplasm
Child terms with annotated genes: P-body (58); cytoplasmic stress granule (102)
